Organism: Drosophila melanogaster
Source: Gene Ontology annotations
Aspect: molecular function
Evidence codes: IBA biological aspect of ancestor; IEA electronic annotation; ISS sequence or structural similarity

Genes annotated directly (1):
- Gnpnat (Glucosamine-phosphate N-acetyltransferase): enables, IEA; ISS; IBA; ISS PMID:15857769

GO term: glucosamine 6-phosphate N-acetyltransferase activity
Catalysis of the reaction: D-glucosamine 6-phosphate + acetyl-CoA = N-acetyl-D-glucosamine 6-phosphate + CoA + H+.
Identifier: GO:0004343
Synonyms: glucosamine-phosphate N-acetyltransferase activity
Parent terms: is a N-acetyltransferase activity
